# MHC class Ib receptor activity

Organism: Mus musculus
Source: Gene Ontology annotations
Aspect: molecular function
Evidence codes: IEA electronic annotation; IMP mutant phenotype; ISO sequence orthology; NAS non-traceable author statement

Combining with an MHC class Ib protein complex and transmitting the signal from one side of the membrane to the other to initiate a change in cell activity. Class Ib here refers to non-classical class I molecules, such as those of the CD1 or HLA-E gene families.

Genes annotated directly (8):
- Cd160 (CD160 antigen): enables, IEA; ISO
- Klrc3 (killer cell lectin-like receptor subfamily C, member 3): enables, IEA
- Kir3dl1 (killer cell immunoglobulin-like receptor, three domains, long cytoplasmic tail, 1): enables, ISO
- Klrc2 (killer cell lectin-like receptor subfamily C, member 2): enables, IEA
- Kir3dl2 (killer cell immunoglobulin-like receptor, three domains, long cytoplasmic tail, 2): enables, ISO
- Klrc1 (killer cell lectin-like receptor subfamily C, member 1): enables, IEA
- Pirb (paired Ig-like receptor B): enables, ISO
- Klrk1 (killer cell lectin-like receptor subfamily K, member 1): enables, IMP PMID:12645935

Complexes and other annotated entities (3):
- CD94-NKG2C natural killer receptor complex: enables, NAS PMID:18448674
- CD94-NKG2E natural killer receptor complex: enables, NAS PMID:18448674
- CD94-NKG2A natural killer receptor complex: enables, NAS PMID:18448674

Further genes annotated to more specific terms (1):
- Klrd1 (killer cell lectin-like receptor, subfamily D, member 1)

Identifier: GO:0032394
Parent terms: is a transmembrane signaling receptor activity; is a immune receptor activity
Child terms with annotated genes: inhibitory MHC class Ib receptor activity (2); activating MHC class Ib receptor activity (1)
